Organism: Sus scrofa
Source: Gene Ontology annotations
Aspect: molecular function
Evidence codes: IBA biological aspect of ancestor; IEA electronic annotation

Genes annotated directly (1):
- PDXP: enables, IEA; IBA

GO term: pyridoxal phosphatase activity
Catalysis of the reaction: pyridoxal 5'-phosphate + H2O = pyridoxal + phosphate.
Identifier: GO:0033883
Parent terms: is a phosphatase activity
